Organism: Homo sapiens
Source: Harmonizome dataset GeneRIF Biological Term Annotations
Set type: biological term
Association: gene-biological term associations from literature-supported statements describing functions of genes
Measurement: association by literature curation

Genes (12):
IL6, MIF, C1QBP, MAVS, HSP90AA1, BST2, HLA-DQB1, RIGI, RSAD2, IL1B, PHB1, CCL5

Gene list: chikungunya
A viral infectious disease that results_in infection located_in joint, has_material_basis_in Chikungunya virus, which is transmitted_by Aedes mosquito bite. The infection has_symptom fever, has_symptom arthralgia, and has_symptom maculopapular rash. (Human Disease Ontology, DOID_0050012)
